# Lymphoblastoid BTO:0000773 X126.126 HM63.GM12878

Organism: Homo sapiens
Source: Enrichr library ProteomicsDB 2020
Set type: proteins with high abundance in a cell line or tissue by mass spectrometry
Resource: https://www.proteomicsdb.org/

Genes (134):
ACYP1 ADAT1 AHDC1 AIG1 ARHGAP39 ATP6V0C BAP18 BARD1 BCOR BRI3BP BTBD16 C19orf53 C1D C4BPA CASZ1 CBFA2T2 CCDC86 CCR7 CD274 CD37 CD38 CD48 CD70 CD74 CENPE
CHCHD5 COMMD2 COXFA4 CSPP1 CTDSP1 CUEDC2 DNM3 EIF4E2 EPC1 EVI5 FAAP100 FBXO11 FCER1G FKBP5 FNBP1 GAS2 GLS2 GORASP2 GPR108 GTF2IRD1 HDHD2 HLA-DPB1 HLA-DQA2 HLA-DQB1 HLA-DRA
HMGN1 HNRNPUL2 HTRA2 IAH1 IFI30 IFIT1 ITGB8 JAGN1 KDM6A L3MBTL3 LARP6 LATS1 LCP1 LGMN LMTK2 LPCAT3 LPXN LSP1 LYST MANSC1 MASP2 MRPL34 MRPL53 MT-ND5 MX1
NDEL1 NFKBIE NPC1L1 NUBP1 NUDCD1 PARVG PHF12 PHF21A PIK3R6 PLAC8 PLXNA2 PMS2 POLI PRKAB1 PRPF40A PSIP1 PSME2 RAB21 RABGGTB REST RFTN1 RGL2 RLIM RPL34 RPL36A
RRAGC RSL1D1 SASH3 SEC61B SENP6 SIDT2 SIK2 SNRPB2 SNX14 SPCS1 SREBF2 SREK1 STARD13 STARD7 TBC1D22A TBX3 THRAP3 TMEM50B TNFRSF13C TNRC18 TNRC6C TPCN1 TPRKB TRERF1 TTC21B
TTC39A USP40 VTA1 WWP1 YIPF5 ZBTB2 ZC3H14 ZC3H15 ZNF706
